Disease: Wiedemann-Rautenstrauch syndrome
Species: Drosophila melanogaster
Database: Alliance of Genome Resources disease annotations
Description: A progeroid syndrome that is characterized by intrauterine growth retardation, failure to thrive, short stature, a progeroid appearance, hypotonia, and variable mental impairment and that has material basis in compound heterozygous mutation in the POLR3A gene on chromosome 10q22.
Identifier: DOID:0081333
Synonyms: neonatal progeroid syndrome; neonatal pseudo-hydrocephalic progeroid syndrome; WDRTS; WIEDEMANN-RAUTENSTRAUCH-LIKE PROGEROID SYNDROME
Parent terms: is a autosomal recessive disease; is a progeroid syndrome; is a progeria; is a Fetal Growth Retardation
Evidence codes: IEA electronic annotation

Associated genes (1):
- Polr3A (RNA polymerase III subunit A): implicated via orthology, IEA based on POLR3A (Hsa)
